microRNA set: positive regulation of myelination
Species: Homo sapiens
Database: miEAA, miRPathDB GO Biological process mature

microRNAs (4):
hsa-miR-222-3p, hsa-miR-200a-3p, hsa-miR-29a-3p, hsa-miR-218-5p
